MP_ABNORMAL_CEREBROSPINAL_FLUID_FLOW
Mus musculus, MSigDB 2026.2.Mm, Mammalian Phenotype Ontology

any anomaly in the dynamic process by which CSF circulates from the sites of secretion to the sites of absorption according to a unidirectional rostrocaudal flow in ventricular cavities and a multidirectional flow in subarachnoid spaces; CSF produced by the choroid plexuses in the lateral ventricles travels through interventricular foramina to the third ventricle, and then the fourth ventricle via the cerebral aqueduct and finally to the subarachnoid spaces via the median aperture (foramen of Magendie) of the fourth ventricle; in the cranial subarachnoid space, CSF circulates rostrally to the villous sites of absorption or caudally to the spinal subarachnoid space; CSF circulation through the ventricular system is driven by motile cilia on ependymal cells of the brain; CSF flow is pulsatile, corresponding to the systolic pulse wave in choroidal arteries; additional factors such as respiratory waves, the subject's posture, jugular venous pressure and physical effort also modulate CSF flow dynamics and pressure

Exact source: MP:0013907

Members (8):
- Ccdc39 (coiled-coil domain containing 39)
- Ccdc65
- Cetn2 (centrin 2)
- Katnip (katanin interacting protein)
- Pdcd6ip (programmed cell death 6 interacting protein)
- Rsph9 (radial spoke head 9 homolog (Chlamydomonas))
- Trim71 (tripartite motif-containing 71)
- Ulk4 (unc-51-like kinase 4)
